Gene list: MP_ABNORMAL_BEHAVIORAL_RESPONSE_TO_XENOBIOTIC
Species: Mus musculus
Database: MSigDB 2026.2.Mm, Mammalian Phenotype Ontology
Description: any anomaly in the behavioral response induced by a compound foreign to living organisms, such as consumption preference, induced hyperactivity or stereotypic behavior
Exact source: MP:0009745

Members (305):
Scn1a, Pde4d, Gfap, Prickle1, Gabbr1, Mir425, Adcy5, Chrnb4, Fmc1, Fgf14, Neurod2, Sorcs2, Cacna1g, Impa1, Hdc, Kcnq2, Taar1, Tacr1, Mapk10, Fyn, Slc4a10, Lyst, Glra3, Chrm2, Mecp2,
Gdi1, Kcna2, Scn2b, Disc1, Hltf, Chrnb2, Chrna5, Rps6ka5, Slc18a2, Lamp5, Slc4a3, Gpr88, Scn8a, Gabre, Szt2, Grik5, Fgf7, Bace1, Adh1, Npas3, Prrt2, Chrm5, Hcrtr1, Gabrb2, Cacna1a,
Taok3, Prickle2, Ryr1, Chrna7, Serpine2, Phf6, Per2, Apba1, Plat, Slc7a8, Baiap3, Plppr5, mt-Nd6, Pomc, Cacna1b, Nacc1, Lmo4, Prkn, Creb1, Adora2a, Htr2c, Iqsec2, Eps8, Elfn1, Efhc1,
Lrrc4b, Clcn3, Dtnbp1, Adamts4, Kcnh3, Gabrd, Psmc5, Wfs1, Adra1d, Nhlrc1, Cacna2d1, Atp1a1, Prkcg, Zbtb20, Akt3, Stam, Drd4, Kcnc1, Slc6a4, Sipa1l1, Gnaz, Aqp4, Kcnip1, Alk, Htr1a,
Slc18a3, Aldh2, Mbnl2, Shank3, Mapt, Gpr139, Ppp1r9b, Rbfox3, Klk8, Mgll, Faah, Igsf9, Rogdi, Lrrk2, Anks1b, Fgf22, Akap5, Jun, Nrp2, Ptgs2, Hipk2, Pdlim5, Slc6a3, Gprin3, Npy,
Prlhr, Pde8a, Cln3, L2hgdh, Bsn, Coq8a, Plaur, Eml1, Gsg1l, Sh3kbp1, Cyp2e1, Nr4a3, Slc1a3, Alg13, Calca, Kcnc2, Crhr1, Grin1, Lmtk3, Nos2, Hcn2, Oprd1, Grik2, Por, Drd1,
Gstm1, Asah1, Grm2, Cd81, Homer1, Kdm1a, Kit, Slc6a11, Gpr26, Il6, Oprm1, Mto1, Letm1, Zswim6, Atp6v1b2, Slc25a12, Htr6, Panx1, Htr4, Ptpro, Elfn2, Dlgap3, Sod1, Gabrb3, Pianp,
Hnrnph1, Cntn2, Syngap1, Mpdz, Slc12a5, Atp1a3, Pnoc, Gpr52, Kcnt1, Kif4, Chrna4, Bloc1s3, Ccl3, Gabra5, Homer2, Mchr1, Park7, Slc6a2, Nipbl, Nos1, Sez6, Gria4, Ckb, Npy1r, Pcmt1,
Adcy2, Cyp1a2, Gabrg2, Drd3, Kcnj6, P2rx6, Lgi1, Arx, Htr7, Slc1a2, Ppp1r1b, Trpv1, Gabbr2, Drd5, Kcnk2, Cnr1, Nr4a2, Clock, Skap2, Plcl1, Plcb1, Gabra1, Oprk1, Miat, Prkar2b,
Slc12a6, Dgkb, Map6, Gal, Trpc5, Serpina6, Gabra4, Aifm1, Ccl2, Penk, 7630403G23Rik, Grm7, Kcna1, Cckbr, Tubg1, Adh7, Rgs4, Upp1, Ap3m2, Slc29a1, Trpm2, Slc10a4, Echs1, Pdyn, Scn4b,
Ntm, Slc17a8, Fzd9, Trim3, Gprasp1, Slc6a1, Pde11a, Arhgap32, Ecpas, Ppp1r9a, Unc79, Cdk5r1, Slitrk3, Grm5, Ccr2, Gabra2, Oprl1, Slitrk5, Cdnf, Tamalin, Dlk2, Avpr1b, Dao, Faim2, Cacnb4,
Drd2, Cit, Adgrl3, Taok2, Grk6, Cacna2d2, Ccr5, Cyfip2, Gnas, Adra1b, Lhx6, Ppp1r14c, Gria3, Nr1d2, Slc9a6, Gria1, Mt3, Dlg4, Gabrb1, Mc2r, Chrm4, A4galt, S100a10, Npy2r, Amph,
Nr1i2, Ryr2, Bhlhe40, Gm41261, Glra1
